Organism: Homo sapiens
Source: Harmonizome dataset HMDB Metabolites of Enzymes
Set type: metabolite
Association: protein-metabolite associations by manual literature curation
Measurement: association by literature curation

Genes (120):
- PRKCZ (protein kinase C zeta)
- UNC13B (unc-13 homolog B)
- PNPLA3 (patatin like domain 3, 1-acylglycerol-3-phosphate O-acyltransferase)
- DEF8 (differentially expressed in FDCP 8 homolog)
- DGAT1 (diacylglycerol O-acyltransferase 1)
- PRKD2 (protein kinase D2)
- RASGRP3 (RAS guanyl releasing protein 3)
- CHPT1 (choline phosphotransferase 1)
- PLCH2 (phospholipase C eta 2)
- STAC2 (SH3 and cysteine rich domain 2)
- SNTG1 (syntrophin gamma 1)
- PLCE1 (phospholipase C epsilon 1)
- PRKCD (protein kinase C delta)
- PNLIP (pancreatic lipase)
- PLEKHM1 (pleckstrin homology and RUN domain containing M1)
- CDS2 (CDP-diacylglycerol synthase 2)
- PLCG1 (phospholipase C gamma 1)
- DGAT2 (diacylglycerol O-acyltransferase 2)
- PLCG2 (phospholipase C gamma 2)
- UNC13A (unc-13 homolog A)
- DGKI (diacylglycerol kinase iota)
- SGMS1 (sphingomyelin synthase 1)
- ARHGEF28 (Rho guanine nucleotide exchange factor 28)
- RASGRP4 (RAS guanyl releasing protein 4)
- PNLIPRP1 (pancreatic lipase related protein 1)
- RAPGEF2 (Rap guanine nucleotide exchange factor 2)
- PLEKHM3 (pleckstrin homology domain containing M3)
- TRPC3 (transient receptor potential cation channel subfamily C member 3)
- PRKD3 (protein kinase D3)
- PLCH1 (phospholipase C eta 1)
- DGKZ (diacylglycerol kinase zeta)
- PLPP3 (phospholipid phosphatase 3)
- MYO9B (myosin IXB)
- VAV2 (vav guanine nucleotide exchange factor 2)
- PLCB2 (phospholipase C beta 2)
- CDC42BPG (CDC42 binding protein kinase gamma)
- MOGAT3 (monoacylglycerol O-acyltransferase 3)
- VAV3 (vav guanine nucleotide exchange factor 3)
- CIT (citron rho-interacting serine/threonine kinase)
- STAC (SH3 and cysteine rich domain)
- DAGLB (diacylglycerol lipase beta)
- MYO9A (myosin IXA)
- PLCB3 (phospholipase C beta 3)
- GMIP (GEM interacting protein)
- TNS2 (tensin 2)
- PDZD8 (PDZ domain containing 8)
- PRKCB (protein kinase C beta)
- PRKCH (protein kinase C eta)
- PNLIPRP3 (pancreatic lipase related protein 3)
- TRPC7 (transient receptor potential cation channel subfamily C member 7)
- RACGAP1 (Rac GTPase activating protein 1)
- SGMS2 (sphingomyelin synthase 2)
- CDS1 (CDP-diacylglycerol synthase 1)
- PCYT1A (phosphate cytidylyltransferase 1A, choline)
- AGK (acylglycerol kinase)
- AWAT2 (acyl-CoA wax alcohol acyltransferase 2)
- PRKCE (protein kinase C epsilon)
- DGKQ (diacylglycerol kinase theta)
- KSR2 (kinase suppressor of ras 2)
- DGKD (diacylglycerol kinase delta)
- AKAP13 (A-kinase anchoring protein 13)
- UNC13C (unc-13 homolog C)
- PNPLA2 (patatin like domain 2, triacylglycerol lipase)
- PRKD1 (protein kinase D1)
- CDC42BPB (CDC42 binding protein kinase beta)
- ARHGAP45 (Rho GTPase activating protein 45)
- DAGLA (diacylglycerol lipase alpha)
- CDC42BPA (CDC42 binding protein kinase alpha)
- PGS1 (phosphatidylglycerophosphate synthase 1)
- RASSF1 (Ras association domain family member 1)
- PRKCG (protein kinase C gamma)
- VAV1 (vav guanine nucleotide exchange factor 1)
- DGKH (diacylglycerol kinase eta)
- ARHGAP29 (Rho GTPase activating protein 29)
- LIPC (lipase C, hepatic type)
- LIPG (lipase G, endothelial type)
- CHN2 (chimerin 2)
- PLPP2 (phospholipid phosphatase 2)
- BRAF (B-Raf proto-oncogene, serine/threonine kinase)
- PLCB1 (phospholipase C beta 1)
- PLEKHM1P1 (pleckstrin homology and RUN domain containing M1 pseudogene 1)
- PRKCQ (protein kinase C theta)
- DGKK (diacylglycerol kinase kappa)
- DGKE (diacylglycerol kinase epsilon)
- ARHGEF2 (Rho/Rac guanine nucleotide exchange factor 2)
- DGAT2L6 (diacylglycerol O-acyltransferase 2 like 6)
- PRKCI (protein kinase C iota)
- RAF1 (Raf-1 proto-oncogene, serine/threonine kinase)
- PLCZ1 (phospholipase C zeta 1)
- LIPF (lipase F, gastric type)
- PLCD1 (phospholipase C delta 1)
- KSR1 (kinase suppressor of ras 1)
- CHN1 (chimerin 1)
- PRKCA (protein kinase C alpha)
- GAL3ST1 (galactose-3-O-sulfotransferase 1)
- RASSF5 (Ras association domain family member 5)
- DGKB (diacylglycerol kinase beta)
- MOGAT1 (monoacylglycerol O-acyltransferase 1)
- CDIPT (CDP-diacylglycerol--inositol 3-phosphatidyltransferase)
- LIPE (lipase E, hormone sensitive type)
- MOGAT2 (monoacylglycerol O-acyltransferase 2)
- DGKG (diacylglycerol kinase gamma)
- PITPNM1 (phosphatidylinositol transfer protein membrane associated 1)
- AWAT1 (acyl-CoA wax alcohol acyltransferase 1)
- LPL (lipoprotein lipase)
- PLCD3 (phospholipase C delta 3)
- ARAF (A-Raf proto-oncogene, serine/threonine kinase)
- PLCB4 (phospholipase C beta 4)
- ROCK1 (Rho associated coiled-coil containing protein kinase 1)
- PLPP1 (phospholipid phosphatase 1)
- STAC3 (SH3 and cysteine rich domain 3)
- TRPC6 (transient receptor potential cation channel subfamily C member 6)
- ROCK2 (Rho associated coiled-coil containing protein kinase 2)
- PNPLA4 (patatin like domain 4, phospholipase and triacylglycerol lipase)
- RASGRP1 (RAS guanyl releasing protein 1)
- DGKA (diacylglycerol kinase alpha)
- CEL (carboxyl ester lipase)
- PLCD4 (phospholipase C delta 4)
- RASGRP2 (RAS guanyl releasing protein 2)
- PNLIPRP2 (pancreatic lipase related protein 2 (gene/pseudogene))

Set: DG(20:4(8Z,11Z,14Z,17Z)/20:5(5Z,8Z,11Z,14Z,17Z)/0:0)
Link: http://www.hmdb.ca/metabolites/HMDB07549
